Organism: Bos taurus
Source: Gene Ontology annotations
Aspect: biological process
Evidence codes: IBA biological aspect of ancestor; IEA electronic annotation

Genes annotated directly (4):
- PGD (phosphogluconate dehydrogenase): involved in, IEA
- IDH1 (isocitrate dehydrogenase (NADP(+)) 1): involved in, IEA
- NNT (nicotinamide nucleotide transhydrogenase): involved in, IBA
- ACO1 (aconitase 1): involved in, IEA

Further genes annotated to more specific terms (9):
SHPK, TALDO1, G6PD, PGLS, RBKS, SPSB1, RPIA, TKT, RPE

GO term: NADPH regeneration
A metabolic process that replenishes the cellular or compartmental pool of NADPH by transfer of reducing equivalents from a donor substrate to NADP+, independent of the route or compartment involved.
Identifier: GO:0006740
Synonyms: NADP (reduced) regeneration; NADPH replenishment; reduced NADP regeneration; reduced nicotinamide adenine dinucleotide phosphate regeneration
Parent terms: is a generation of precursor metabolites and energy; is a NADP+ metabolic process
Child terms with annotated genes: pentose-phosphate shunt (10); pentose-phosphate shunt, oxidative branch (4)
